# Premature fusion of phalangeal epiphyses

Organism: Homo sapiens
Source: Human Phenotype Ontology gene annotations

Fusion of the epiphysis and metaphysis of one or more phalanges prior to the normal age or stage of growth.

Genes with this phenotype in their diseases (1):
- MGP (matrix Gla protein): Keutel syndrome (OMIM:245150)

Identifier: HP:0006140
Synonyms: Premature fusion of end part of digital bone
Parent terms: is a Abnormal epiphysis morphology of the phalanges of the hand; is a Abnormal epiphyseal ossification
